PD218936
Homo sapiens, Probes & Drugs

Targets (6):
- SKA: biochemical pActivity 5.19
- MEN1 (menin 1): biochemical pActivity 4.5
- KMT2A (lysine methyltransferase 2A): biochemical pActivity 4.5
- ALDH1A1 (aldehyde dehydrogenase 1 family member A1): biochemical pActivity 4.4
- NPSR1 (neuropeptide S receptor 1): biochemical pActivity 4.9
- MAPT (microtubule associated protein tau): biochemical pActivity 5.1
